Organism: Mus musculus
Source: MSigDB 2026.2.Mm, GO molecular function

Members (42):
- a (nonagouti)
- Adh7 (alcohol dehydrogenase 7 (class IV), mu or sigma polypeptide)
- Agrp (agouti related neuropeptide)
- Angpt2 (angiopoietin 2)
- C1qtnf5 (C1q and tumor necrosis factor related protein 5)
- Ccl5 (C-C motif chemokine ligand 5)
- Cdk5 (cyclin dependent kinase 5)
- Clec12b (C-type lectin domain family 12, member B)
- Dkk1 (dickkopf WNT signaling pathway inhibitor 1)
- Dkk2 (dickkopf WNT signaling pathway inhibitor 2)
- Dkk3 (dickkopf WNT signaling pathway inhibitor 3)
- Dkk4 (dickkopf WNT signaling pathway inhibitor 4)
- Dkkl1 (dickkopf-like 1)
- Dut (deoxyuridine triphosphatase)
- Fkbp1a (FK506 binding protein 1a)
- Fst (follistatin)
- Igfbp2 (insulin-like growth factor binding protein 2)
- Igsf1 (immunoglobulin superfamily, member 1)
- Il1rn (interleukin 1 receptor antagonist)
- Lgals3 (lectin, galactose binding, soluble 3)
- Lrpap1 (low density lipoprotein receptor-related protein associated protein 1)
- Ly6a (lymphocyte antigen 6 family member A)
- Ly6c1 (lymphocyte antigen 6 family member C1)
- Ly6c2 (lymphocyte antigen 6 family memberC2)
- Ly6e (lymphocyte antigen 6 family member E)
- Ly6f (lymphocyte antigen 6 family member F)
- Ly6g (lymphocyte antigen 6 family member G)
- Ly6g2 (lymphocyte antigen 6 family member G2)
- Ly6g6d (lymphocyte antigen 6 family member G6D)
- Ly6g6g (lymphocyte antigen 6 family member G6G)
- Ly6h (lymphocyte antigen 6 family member H)
- Ly6i (lymphocyte antigen 6 family member I)
- Lynx1 (Ly6/neurotoxin 1)
- Lypd1 (Ly6/Plaur domain containing 1)
- Lypd6 (LY6/PLAUR domain containing 6)
- Mtrnr2l7 (mt-Rnr2 like 7)
- Pcsk9 (proprotein convertase subtilisin/kexin type 9)
- Ptprb (protein tyrosine phosphatase receptor type B)
- Slurp2 (secreted Ly6/Plaur domain containing 2)
- Uchl1 (ubiquitin carboxy-terminal hydrolase L1)
- Wfikkn1 (WAP, FS, Ig, KU, and NTR-containing protein 1)
- Wfikkn2 (WAP, follistatin/kazal, immunoglobulin, kunitz and netrin domain containing 2)

Set: GOMF_SIGNALING_RECEPTOR_INHIBITOR_ACTIVITY
signaling receptor inhibitor activity
Exact source: GO:0030547
